Organism: Danio rerio
Source: Alliance of Genome Resources curated wild-type expression
Aspect: zebrafish anatomy

Genes expressed here (4):
- gli1 (GLI family zinc finger 1): (Juvenile:Days 30-44, RNA in situ) PMID:30375332
- spp1 (secreted phosphoprotein 1): (Juvenile:Days 30-44, RNA in situ) PMID:22019272
- grem1a (gremlin 1a, DAN family BMP antagonist): (Juvenile:Days 30-44, RNA in situ) PMID:30375332
- prrx1a (paired related homeobox 1a): (Juvenile:Days 30-44, RNA in situ) PMID:30375332

Structure: parietal bone
Paired dermal bone that covers the hind part of the cranium, overlapping the dorsal edge of the sphenotic, pterotic, epiotic and the anterior edge of the supraoccipital. The parietal are overlapped anteriorly by the frontal.
Identifier: ZFA:0000486
Synonyms: post parietal
Parent terms: is a dermal bone; part of otic region; part of dermatocranium; part of neurocranium; part of cranial vault
